# removal of superoxide radicals

Organism: Candida albicans SC5314
Source: Gene Ontology annotations
Aspect: biological process
Evidence codes: IBA biological aspect of ancestor; IEA electronic annotation

Any process, acting at the cellular level, involved in removing superoxide radicals (O2-) from a cell or organism, e.g. by conversion to dioxygen (O2) and hydrogen peroxide (H2O2).

Genes annotated directly (4):
- CCS1 (copper chaperone): acts upstream of or within, IEA | involved in, IBA
- SOD3 (Sod3p): acts upstream of or within, IEA
- TRR1 (thioredoxin-disulfide reductase): acts upstream of or within, IEA
- TTR1 (dithiol glutaredoxin): acts upstream of or within, IEA

Genes annotated directly: involved in, IBA (4):
- SOD1 (superoxide dismutase)
- SOD4 (Sod4p)
- SOD5 (Sod5p)
- SOD6 (Sod6p)

Identifier: GO:0019430
Synonyms: cellular detoxification of superoxide radicals; removal of O2-; removal of oxygen free radicals
Parent terms: is a superoxide metabolic process; is a cellular oxidant detoxification; part of cellular response to superoxide
